PMC8724844-bt-30-1-98-supple2.xlsx-Hallmark pathways-PLK2 PLK2
Homo sapiens, Enrichr library Rummagene kinases

Study: PMC8724844
Set type: gene sets mined from supplementary tables of open-access papers
Resource: https://rummagene.com/

Genes (41):
ABCA9, ABCC5, ACAA1, ACVRL1, AP3B1, ATP5PB, AURKA, BRPF3, CASP1, CKS1B, CSF3R, DLK2, DUSP3, ELANE, ENO3, GDA, ITGAE, JUP, LAMP3, LDHA, LSM1, MTOR, MYOG, NCK1, NME4,
ORM1, ORM2, OVOL2, PPP1R15A, PPP3R1, RAP1GAP, SEMA3B, SGCB, SGK1, SLC25A13, SUV39H1, TFDP1, TFDP3, TMCC2, WDR37, ZNF639
